Organism: Saccharomyces cerevisiae S288C
Source: Saccharomyces Genome Database phenotype annotations

Genes whose perturbation gives this phenotype (7):
- ATG17 (protein kinase regulatory subunit ATG17): null, classical genetics PMID:15901835
- EGD2 (Egd2p): null, classical genetics, glycerol-containing, partial reduction in pexophagy compared to wt in glycerol grown cells at 72 hours; assayed using Pot PMID:38177147
- TPS1 (alpha,alpha-trehalose-phosphate synthase (UDP-forming) TPS1): null, classical genetics, glucose-containing nitrogen starvation media, defect in pexophagy, measured as a reduction in the processing of Pex11-GFP under nitrogen starvatio PMID:32240040
- SEC15 (Rab GTPase-binding exocyst subunit SEC15): conditional, classical genetics, nitrogen starvation | elevated temperature (37°C), reduction in pexophagy based on decreased accumulation of free GFP in cells expressing Pot1-GFP afte PMID:31103773
- EGD1 (Egd1p): null, classical genetics, glycerol-containing, partial reduction in pexophagy compared to wt in glycerol grown cells at 72 hours; assayed using Pot PMID:38177147
- RAS2 (Ras family GTPase RAS2): activation, classical genetics, glucose starvation and rapamycin treatment PMID:33202661
- TPS2 (trehalose-phosphatase TPS2): null, classical genetics, glucose-containing nitrogen starvation media, defect in pexophagy, measured as a reduction in the processing of Pex11-GFP under nitrogen starvatio PMID:32240040

Phenotype: pexophagy: decreased
A form of autophagy selective for peroxisomes that occurs in response to starvation, damage or as a homeostatic mechanism to regulate the levels of this organelle. Pexophagy can be further subdivided into micropexophagy, the engulfment of a cluster of peroxisomes at the vacuole surface and macropexophagy, the sequestration of individual peroxisomes by a double-membrane vesicle, followed by fusion with the vacuole.
